Klinefelter's syndrome
Homo sapiens, Enrichr library Jensen DISEASES

Set type: genes associated with a disease
Resource: http://diseases.jensenlab.org/

Genes (26):
HS6ST1, FSHB, RNF216, FGF17, LHB, IL17RD, DMXL2, GNRH1, FGFR1, SPRY4, CHD7, SEMA3A, PROKR2, FEZF1, FLRT3, PNPLA6, TACR3, ANOS1, PROK2, GNRHR, DUSP6, WDR11, FGF8, KISS1, NSMF,
KISS1R
